NUDT11 (Homo sapiens): relations recorded in MSigDB transcription factor motif sets

NUDT11 has its expression controlled by EGR4; FOXJ1; FOXN1; FOXO4; JUN; KLF12; MAFG; MYC; NFE2; NFE2L1; NFE2L2; NRF1; SRY.